Organism: Mus musculus
Source: Alliance of Genome Resources disease annotations
Evidence codes: IEA electronic annotation; TAS traceable author statement

Associated genes (1):
- Epcam (epithelial cell adhesion molecule): implicated, TAS (Epcam<Gt(RST412)Byg>) PMID:23209569 | implicated via orthology, IEA based on EPCAM (Hsa)

Disease: congenital diarrhea 5 with tufting enteropathy
A congenital diarrhea characterized by intractable diarrhea of infancy with villous atrophy, absence of inflammation, and intestinal epithelial cell dysplasia manifesting as focal epithelial tufts in the duodenum and jejunum that has material basis in homozygous or compound heterozygous mutation in the EPCAM gene on chromosome 2p21.
Identifier: DOID:0060776
Synonyms: congenital diarrhoea 5 with tufting enteropathy; congenital familial intractable diarrhea with epithelial or epithelium abnormalities; congenital familial intractable diarrhoea with epithelial or epithelium abnormalities; congenital tufting enteropathy; CTE; DIAR5
Parent terms: is a autosomal recessive disease; is a congenital diarrhea; is a Malabsorption Syndromes; is a Infantile Diarrhea
